# mating pheromone activity

Organism: Nakaseomyces glabratus CBS 138
Source: Gene Ontology annotations
Aspect: molecular function
Evidence codes: IEA electronic annotation

The activity of binding to and activating specific cell surface receptors, thereby inducing a behavioral or physiological response(s) from a responding organism or cell that leads to the transfer or union of genetic material between organisms or cells. The mating pheromone can either be retained on the cell surface or secreted.

Genes annotated directly (1):
- MFA2 (mating pheromone a): enables, IEA

Identifier: GO:0000772
Parent terms: is a pheromone activity
